FIGLA (folliculogenesis specific bHLH transcription factor)
Homo sapiens, ChEA3 tissue library, brain

Content: genes co-expressed with the factor in samples of this tissue

Co-expressed genes (300):
RP1-72A23.1, CTC-370J7.1, AC007679.4, IGFL1P1, ARMS2, TOX4P1, KRT33A, RPL7P17, KRTAP3-2, IGHV1OR15-1, RP11-294C11.4, AC003958.1, KRT41P, COX6CP14, HLA-DRB9, KRTAP1-4, LCN1P2, IL17C, KLK9, BPIFA2, XXBAC-BPG248L24.10, OR7E130P, ATG12P2, KRTAP10-6, SLC25A47P1,
KRTAP4-6, RP11-447E20.1, TRBV22-1, IFNA22P, PTMAP6, AC006548.26, IGHVII-78-1, DUX4L20, DUX4L22, DUX4L23, DUX4L24, AC009237.13, RP11-723C11.2, CTA-85E5.7, RP11-510M2.8, OR7E99P, KRTAP4-2, RP11-468N14.6, AC138517.5, RNF138P2, SLC2AXP1, RP11-444C12.1, RP11-568A7.1, SOCS2P2, KRTAP10-4,
RP11-796L2.1, RP11-294L11.1, LL0YNC03-29C1.1, OR6C72P, RP11-183K14.1, CXCL1P1, ZNF736P2Y, AC079395.1, AE000659.41, KRTAP19-3, LL22NC03-30E12.13, RP11-373D7.1, RP11-14J16.1, TRBV5-2, RP11-468N14.4, AC010086.5, RP1-81D8.6, IGLC4, CTD-2526L21.2, DUXAP2, RP11-1O2.2, KRTAP9-7, RP11-485B17.5, RP4-655L22.5, AC003958.6,
RFPL4AP7, AC078974.2, KRTAP9-10P, CT476828.1, CT476828.10, CT476828.12, CT476828.13, CT476828.14, CT476828.16, CT476828.17, CT476828.18, CT476828.19, CT476828.2, CT476828.23, CT476828.24, CT476828.25, CT476828.3, CT476828.4, CT476828.6, CT476828.9, RP11-147B8.3, RP11-278L15.4, RP11-468N14.8, USP9YP33, SPRR2C,
AC006335.10, IGKV1OR2-11, IGKV1OR2-9, RP1-43O17.2, RP5-1004I9.2, RP11-275O4.4, KRTAP9-11P, AC007967.2, PLCE1P1, RP5-1021I20.7, CTD-2267G17.2, AC009969.1, RP11-100N3.2, IGHVIII-76-1, ZYXP1, HPRT1P3, TSPY25P, RP11-483E23.5, LL22NC03-84E4.13, CTD-3216D2.4, LL22NC03-102D1.16, RP11-552E4.4, OR8I4P, RBMY2UP, ELOCP24,
OR7G15P, TSPY18P, TSPY19P, RP11-443C10.3, CH17-60O17.4, ELOCP35, IGKV2-4, RP11-429G17.2, RP11-163I18.2, TSPY16P, RP11-434J24.3, RP11-736K12.1, RP11-539E17.3, RP11-468N14.3, IGHVIII-67-3, MTND1P1, ELOCP12, ELOCP6, RP11-790L1.3, GU182360.3, GU182353.5, GU182355.5, AC005042.1, AC006499.9, AC008622.1,
AC010518.2, AC011380.1, AC012363.1, AC016734.1, AC022210.1, AC026449.1, AC055866.1, AC063956.1, AC063956.2, AC069499.1, AC073130.2, AC098784.1, AC104581.1, AC105009.1, AL135842.1, AL138751.1, AL158839.1, AL162426.1, AL356135.1, AP001888.1, CH17-184J24.5, CR759815.1, CR847794.1, CT476828.15, CT476828.7,
CT476828.8, GU182339.12, GU182339.6, GU182343.5, GU182347.12, GU182352.6, GU182354.3, GU182354.5, GU182358.3, IGHD1-1, IGHD1-14, IGHD1-20, IGHD1-26, IGHD1-7, IGHD1OR15-1A, IGHD1OR15-1B, IGHD2-15, IGHD2-2, IGHD2-21, IGHD2-8, IGHD3-16, IGHD3-22, IGHD3-3, IGHD3-9, IGHD4-11,
IGHD4-17, IGHD4-23, IGHD4-4, IGHD4OR15-4A, IGHD4OR15-4B, IGHD5-12, IGHD5-18, IGHD5-24, IGHD5-5, IGHD5OR15-5A, IGHD5OR15-5B, IGHD6-13, IGHD6-19, IGHD6-25, IGHD6-6, IGHD7-27, IGHVIII-22-2, MICG, NMTRS-TGA3-1, RP1-66C13.2, RP11-145M9.2, RP11-157B13.10, RP11-324E6.8, RP11-467N20.8, RP4-655C5.7,
RP6-166C19.18, RP6-166C19.23, TEX28P1, TEX28P2, TRBD1, TRDD1, TRDD2, TRDD3, USP9YP24, VN1R105P, WI2-1043J20.1, XXBAC-BCX105G6.11, ZNF736P12Y, IGHJ1P, IGHD2OR15-2A, IGHD2OR15-2B, AC007322.5, IGLV3-30, CH17-184J24.3, CH17-184J24.4, CH17-220P3.1, CH17-220P3.2, CH17-220P3.3, RP11-395E19.5, RP11-1437A8.2,
AL049872.1, RP11-586K12.7, KRT18P53, IGKV2D-36, RP11-413N13.1, RP11-473E1.1, AC018902.1, RP11-564H18.1, RP11-864G5.8, IGHVIII-26-1, REXO1L9P, RP11-453N3.7, IGLJ4, RP5-901A4.5, RP11-651H2.1, CH17-60O17.6, TRBJ2-1, GS1-388B5.8, IGKV2-36, AC015818.6, TSPY21P, CTD-2054H24.1, RP6-166C19.17, RP6-166C19.20, IGHVII-67-1,
GS1-466O4.5, REXO1L4P, RP11-56L13.6, RP11-378N18.1, AC005794.1, RP11-529A4.10, RP11-303G3.10, RP11-417P24.1, AC009121.1, IGHV3-65, MTND2P25, RPL37P21, IGHV1-14, USP9YP12, AC010518.3, HSFY7P, HSFY8P, ELOCP13, RP11-373F14.1, RP11-31A23.1, MTND2P3, LCE3B, RP5-964H19.4, IGHJ2P, PHKG1P4
